Relations of Homo sapiens ARMCX6 in curated interaction databases, through Pathway Commons

ARMCX6 interacts with APEX1 (BioGRID) [PMID 28986522]; HNRNPH1 (BioGRID) [PMID 26760575]; MYD88 (BioGRID) [PMID 33961781]; TNPO1 (BioGRID) [PMID 33961781]; TNPO2 (BioGRID) [PMID 33961781]; TUBB2B (BioGRID) [PMID 33961781].